Gene list: Benzo[a]pyrene-7,8-diol
Species: Homo sapiens
Database: Harmonizome dataset HMDB Metabolites of Enzymes
Description: A pyrene that has formula C20H14O2. (Chemical Entities of Biological Interest Ontology, CHEBI_34562)
Link: http://www.hmdb.ca/metabolites/HMDB60438
Set type: metabolite
Association: protein-metabolite associations by manual literature curation
Measurement: association by literature curation

Genes (20):
EPHX1 GSTA1 GSTA2 GSTA3 GSTA4 GSTA5 GSTK1 GSTM1 GSTM2 GSTM3 GSTM4 GSTM5 GSTO1 GSTO2 GSTP1 GSTT1 GSTT2B MGST1 MGST2 MGST3
